Organism: Gallus gallus
Source: Gene Ontology annotations
Aspect: molecular function
Evidence codes: IBA biological aspect of ancestor; IEA electronic annotation

Genes annotated directly (1):
- GHRL (ghrelin/obestatin prepropeptide): enables, IEA; IBA

GO term: growth hormone-releasing hormone activity
The action characteristic of growth hormone-releasing hormone, any of a family of peptide hormones that act on the anterior pituitary to stimulate the secretion of growth hormone and exert a trophic effect on the gland.
Identifier: GO:0016608
Synonyms: GHRF activity; GHRH activity
Parent terms: is a hormone activity
